# 'de novo' pyrimidine nucleobase biosynthetic process

Organism: Pseudomonas aeruginosa PAO1
Source: Gene Ontology annotations
Aspect: biological process
Evidence codes: IBA biological aspect of ancestor; IEA electronic annotation

The chemical reactions and pathways resulting in the formation of pyrimidine nucleobases, 1,3-diazine, organic nitrogenous bases, beginning with the synthesis of a pyrimidine ring from simpler precursors.

Genes annotated directly (6):
- pyrD (dihydroorotate dehydrogenase): involved in, IEA; IBA
- pyrB (aspartate carbamoyltransferase): involved in, IEA
- pyrE (orotate phosphoribosyltransferase): involved in, IBA
- carA (carbamoyl phosphate synthase small subunit): involved in, IEA
- pyrC (dihydroorotase): involved in, IBA
- pyrF (orotidine 5'-phosphate decarboxylase): involved in, IEA; IBA

Identifier: GO:0006207
Synonyms: 'de novo' pyrimidine base anabolism; 'de novo' pyrimidine base biosynthesis; 'de novo' pyrimidine base biosynthetic process; 'de novo' pyrimidine base formation; 'de novo' pyrimidine base synthesis
Parent terms: is a pyrimidine nucleobase biosynthetic process
